Organism: Homo sapiens
Source: Enrichr library Rummagene transcription factors
Set type: gene sets mined from supplementary tables of open-access papers
Resource: https://rummagene.com/

Genes (104):
ABCC10, AKAP1, ALKBH6, ANPEP, APAF1, APP, ARHGAP1, ATP1B1, B3GALT4, BMI1, CARM1, CASP2, CCDC50, CD59, CDC14A, CDC23, CERCAM, CISD3, COMMD3-BMI1, CRAT, CSAD, CSNK1A1, CTSL, CTSV, CYB561,
CYP4V2, DNAH3, DNAI2, DNAJC30, DPP3, DRC2, ELOVL4, ERICH2, EVI5, EXOG, FBXL17, FNDC1, GINS3, GPCPD1, GRIK1, GRINA, HSPA1A, HSPD1, HUS1, IGFALS, IMMP1L, IMP4, LAP3, LGALS12, LIPA,
LIPI, MAIP1, MAPRE1, MAT2A, MRPL17, MYL7, NCAM1, NUP42, OPN4, OSBPL1A, PABPN1, PDE1A, PELI2, PGAM2, PHPT1, PLIN1, POFUT3, POLR2C, PPM1A, PPP1R14B, PPP1R8, PRKCSH, PRMT1, PRSS36, RAC2,
RIC8B, RNF11, RPLP1, SINHCAF, SLC13A1, SLC17A5, SLC18A3, SLC1A2, SLC24A2, SLC25A32, SLC32A1, SLC39A9, SLCO2A1, SORD, SPA17, SRPK3, STON2, SYN3, SYNCRIP, SYT4, TIGD5, TMED2, TPSAB1, TPSB2, UBE2E2,
VDAC1, ZFP64, ZNF706, ZNF771

Set: PMC8563805-41598 2021 858 MOESM2 ESM.xlsx-Supplementary Info 8-Gene List 8 The List Of Human Orthologs Of The Downregulated Fly DEGs Identified From PARIS C571A Mutant Vs PARIS Wild Type Comparison ZNF746
Study: PMC8563805
